Disease: intestinal schistosomiasis
Species: Mus musculus
Database: Alliance of Genome Resources disease annotations
Description: A schistosomiasis that involves parasitic infection of the intestine caused by Schistosoma mansoni, Schistosoma intercalatum or Schistosomiasis japonicum. The symptoms include fever, cough, abdominal pain, diarrhea, hepatosplenomegaly, colonic polyposis with bloody diarrhea and eosinophilia.
Identifier: DOID:0050597
Synonyms: intestinal schistosomiases
Parent terms: is a schistosomiasis; is a intestinal disease
Evidence codes: IEA electronic annotation

Associated genes (7):
- Cd86 (CD86 antigen): marker via orthology, IEA based on CD86 (Hsa)
- H2-Aa (histocompatibility 2, class II antigen A, alpha): implicated via orthology, IEA based on HLA-DQA1 (Hsa)
- Ihh (Indian hedgehog): marker via orthology, IEA based on IHH (Hsa)
- Il13 (interleukin 13): implicated via orthology, IEA based on Il13 (Rno)
- Il33 (interleukin 33): marker via orthology, IEA based on IL33 (Hsa)
- Mir223 (microRNA 223): marker via orthology, IEA based on MIR223 (Hsa)
- Pdcd1 (programmed cell death 1): marker via orthology, IEA based on PDCD1 (Hsa)
